# spermatogenic failure 34

Organism: Homo sapiens
Source: Alliance of Genome Resources disease annotations
Evidence codes: IAGP association of genotype and phenotype

A spermatogenic failure characterized by multiple morphologic abnormalities of the flagella, resulting in immotile spermatozoa and infertility that has material basis in homozygous or compound heterozygous mutation in the FSIP2 gene on chromosome 2q32.1.

Associated genes (1):
- FSIP2 (fibrous sheath interacting protein 2): implicated, IAGP

Identifier: DOID:0111911
Synonyms: SPGF34
Parent terms: is a autosomal recessive disease; is a spermatogenic failure
